GO term: bis(5'-adenosyl)-triphosphatase activity
Species: Drosophila melanogaster
Database: Gene Ontology annotations
Description: Catalysis of the reaction: P(1),P(3)-bis(5'-adenosyl) triphosphate + H2O = ADP + AMP + 2 H+.
Identifier: GO:0047710
Parent terms: is a pyrophosphatase activity
Aspect: molecular function
Evidence codes: IBA biological aspect of ancestor; IDA direct assay; IEA electronic annotation

Genes annotated directly (1):
- NitFhit (Nitrilase and fragile histidine triad fusion protein): enables, IDA PMID:9671749; IEA; IBA
